# GNE-9278

Organism: Homo sapiens
Source: Probes & Drugs

Targets (4):
- GRIN2A (glutamate ionotropic receptor NMDA type subunit 2A): cellular pActivity 5.51
- GRIN2B (glutamate ionotropic receptor NMDA type subunit 2B): cellular pActivity 5.16
- GRIN2C (glutamate ionotropic receptor NMDA type subunit 2C): cellular pActivity 5.35
- GRIN2D (glutamate ionotropic receptor NMDA type subunit 2D): cellular pActivity 5.34
